Organism: Homo sapiens
Source: miEAA, miRTarBase mature

microRNAs (1):
hsa-miR-335-5p

microRNA set: AGRP
